Set: DNA polymerase III, clamp loader complex
Species: Homo sapiens
Database: Harmonizome dataset COMPARTMENTS Text-mining Protein Localization Evidence Scores 2025
Link: http://amigo.geneontology.org/amigo/term/GO:0043846
Set type: cellular component
Association: protein-cellular component associations from automated text-mining of biomedical literature
Measurement: association by text-mining

Genes (656):
RAD17 RFC2 PCNA HUS1 RAD9A CHTF18 ATAD5 RFC5 RFC3 RFC4 TOPBP1 ATRIP CHTF8 LRIG1 RAD51 WDHD1 FEN1 DSCC1 CDC45 CLSPN CHEK1 CDC6 EXO1 SERPINA2 RAD18
POLL CDT1 CHEK2 DNA2 MCM10 SSBP1 RAD50 MSH3 ATM SPSB4 RAD52 TENT4A MCM4 POLD1 POLM MSH6 ORC5 GINS4 TIPIN WRNIP1 DBF4 REV1 POLD3 MCM3 MSH2
MCM6 CLPX RHNO1 ESCO1 TP53BP1 MCM5 MUS81 MDC1 XRCC1 BRCA1 USP1 DDX11 NPTN WRN TIMELESS ORC3 REV3L WDR48 GINS3 RPA3 PMS1 TICRR ETAA1 ORC4 POLD2
MLH1 PRIM1 PRIMPOL RBBP8 PRKDC FANCD2 ORC6 PRIM2 RMI1 POLR1A CDC7 FANCI TOP1 PDS5A UBE2V2 POLG2 BRIP1 XPA POLH HLTF NEIL1 PMS2 POLA1 FANCM PIF1
ATRX TLK1 SMARCAL1 POLR1B DNAH8 ERCC1 BRCA2 MRC1 H2AC20 H2AC19 POLE2 SUGP1 UBE2N ERCC2 SMC3 XRCC6 FBH1 STN1 RNF8 CRYBG1 OGG1 EME1 LRIG3 SRSF1 SHPRH
ZRANB3 H2AX POLD4 CRB2 LAMC3 TBX22 MAD2L2 UBE2I RAD9B TP53 PNKP GP5 DTL TDG POLI APTX RNASEH2A APEX1 RTEL1 ESCO2 RNF168 SUPT16H XRCC5 MUTYH RECQL
RAD54B PAXIP1 MCM9 MLH3 CDC25A POLE4 TOP3A TDP1 NIPBL SLX4 CDK1 WAPL UNG GEN1 NBPF4 SPRTN CLPB CDK2 TOP2A H3-7 FAN1 H3C13 H3-5 H3-4 XRCC4
PAICS PIAS2 H3-3B NSMCE2 POLA2 NTHL1 SMC5 HUS1B CHAF1A POLE XPC H2BC21 RUVBL1 FAAP24 ERCC3 MMS22L SLCO6A1 MYC POLE3 RRAD RECQL5 RFWD3 RAD21 NHEJ1 PARP2
POLK PARP1 RAD23B ASF1A HELQ BPNT1 MMUT PALB2 NEIL2 FAM111A SERPINH1 SLX1A TONSL FANCE CDC5L MCM8 LIG4 SMARCA2 SMARCAD1 MAU2 PCLAF FBF1 CCNA2 XRCC3 CLPP
PMEPA1 DDB1 SSRP1 VCP ERCC6 RMI2 FANCA SIVA1 HROB TXN2 BLM CHAF1B RAD51AP1 RAD51C TOR1AIP2 YME1L1 MCMBP DCLRE1A SUMO1 NEIL3 SPO11 UHRF1 TOR2A UIMC1 PLK1
SENP3 RECQL4 ALKBH1 MSH4 RUVBL2 WEE1 CCNA1 SMARCA4 SPSB3 CRBN ASF1B POLN SLC25A15 ARTN ERCC4 PPP4R3B HFM1 FANCL NAP1L1 UBE2K ERRFI1 UBL3 MRE11 SETX CDPF1
TOP2B DNMT1 CD36 DDB2 FAAP100 UPF1 RNF4 HMCES ESPL1 PPP4C PURB SMC6 NFATC2IP CDC25C DUT OR10A7 WWOX NEK1 FSBP BARD1 RNASEH2B ATMIN MPG H4C7 PAXX
SMUG1 VPS4A TTK H4C15 SLC25A2 FHIT PHGDH NOL7 HDAC1 SRC SMARCC1 SHISA3 ZNF829 FANCG CDCA5 KAT5 E2F1 MDM2 SMG1 RCC1 UBE2T FAAP20 SIRT2 DPH5 DNAJC7
HSPD1 CUL4A FANCC USP20 PARG CCNB1 SEPTIN7 NABP2 CHD7 SCAI FOXN2 RNF169 BAZ1B SP100 H2BC1 CDC20 CDC25B MDN1 ELP4 DPH2 RAD54L HSP90AB1 RNASEH1 SHISA2 H2BK1
H2BW1 H2BC12L H2BW2 H2BC13 KMT5A ENDOV H2BC18 H2BC17 H2BC14 H2BC26 H2BC9 TERF1 H2BC15 ADCY10 H2BC3 H2BC11 LGALS4 DNAJC24 H2BC12 MPLKIP DIAPH2 H2BC4 RRM1 H2BC5 CCNL2
SLC19A1 MAPK1 NSMCE3 MMP11 CINP DNLZ RCHY1 SENP6 ADARB1 MMAA RPL11 TELO2 BRAT1 HSP90AA1 SMARCA5 GALK1 BRD4 TFPI TCEA1 FANCB CNOT11 PEX6 GPN1 USP7 GATAD2B
RRM2B AURKB TRRAP TLK2 URB1 GTF2B MAD2L1 RRM2 HSPE1 APLF TOP1MT GP2 ALKBH2 UBA2 HID1 C6orf89 RNF20 CASS4 BUB1 PPM1D PIK3C3 TECRL EME2 H1-0 SMC1A
NOP58 FBXW10 NEDD8 EP300 RNF113A CLMP CDKN2A PHAX RAD51B TDP2 HELLS KAT2A CETN2 TCHP POLR2A PTCH2 EPRS1 CHD4 VPS4B MGMT PIK3CB DOT1L MYSM1 DCTD MMS19
TBL1X HDAC2 PDS5B GTPBP1 SMC1B KAT2B FANCF POT1 HDAC8 TOR1A SLC39A1 UBE2D3 NOP56 H2AZ1 NAP1L4 RNF2 SHISA9 TCEA2 MCPH1 CFAP20 PIK3CG TCEA3 SIRT1 HSPB6 INTS3
NCOA4 SRFBP1 TYMS HAPLN1 CLSTN1 GP9 PIK3CA ZSCAN5A EIF4A3 ACOD1 YWHAQ TJAP1 SACK1A SUMO2 DDX39B MTUS1 SP9 TWNK MSH5 RPA4 UPF2 H3C7 HDAC3 NUDT15 F8A1
PXDNL IPO4 TOP3B PXDN GTF2H1 GTF2H5 PACC1 CDC27 REC114 CDKN3 POTEF HORMAD1 INIP NPLOC4 GAPDH UBA1 YBX1 H2AZ2 SHLD1 TPTE MAPK15 EXD2 DNAJA3 SPNS1 TBP
UBE2S SPIDR DDX1 ASCC1 ASCC3 EP400 ZNF569 UPF3A SARS1 SYCE1L PRPF19 CCDC82 HNRNPU HORMAD2 ASPH KDM4D POLDIP3 LINS1 SETDB1 ABCE1 SPAST ACRV1 CTBP1 SARS2 AURKA
ZBTB1 DIAPH3 NRDC PARP3 PIAS4 RPAIN BABAM1 RTF1 KANSL1 MYRF CDK4 PHF20 POLR2F SIX1 SWI5 ASCC2 UBD ERCC8 ZWINT CCNE2 SPATA46 HNRNPUL1 UBE2A DAXX LRRC14
PHF2 FZR1 ISOC2 POLR2I MBD4 NMT1 PYDC1 TCP1 ZCCHC3 MTOR PSMC3IP CCND1 ZNF544 ZNF763 ZNF44 ZNF501 ZNF629 ZNF436 DLL3 PIH1D1 HMHB1 YBX2 POLR2J3 SF3A3 CD200
TTC1 CD151 ZNF280C GRPEL1 UBR1 STAG2 CCNE1 SKIC2 DARS1 POU3F1 BABAM2 SMG7 ZNF3 SLC25A46 E2F4 POLR2B UBE2D2 LRWD1 CCDC90B MEPCE PIAS1 WIZ POLR2J2 CTCFL ING5
UBA3 NEK11 PTTG1 CCKAR HNRNPLL MCM7 APEX2 LRR1 DARS2 CIAO3 TMC6 DNTT RBX1 CUL4B ZUP1 DDX23 UPF3B TOR4A CSNK2B LMNB1 PLS1 CLCF1 GGH HMGXB3 AVIL
SMG5 CLPS RBBP4 RNF40 VWA1 BIN2
